Organism: Homo sapiens
Source: Harmonizome dataset Pathway Commons Protein-Protein Interactions
Set type: interacting protein
Association: protein-protein associations from low-throughput or high-throughput protein-protein interaction data
Measurement: association by data aggregation

Genes (3):
- RAB27A (RAB27A, member RAS oncogene family)
- RAB10 (RAB10, member RAS oncogene family)
- UBC (ubiquitin C)

Gene set: SYTL3
synaptotagmin-like 3. The protein encoded by this gene belongs to the family of synaptotagmin-like proteins (SLPs). SLPs are peripheral membrane proteins that interact with RAB27A protein, and play a role in vesicular trafficking. Unlike, SLPs 1 and 2, this protein binds phospholipids in the presence of calcium ions. Alternatively spliced transcript variants encoding different isoforms have been found for this gene. [provided by RefSeq, Jun 2011] (NCBI Entrez Gene Database, 94120)
Link: http://www.ncbi.nlm.nih.gov/gene/94120
